GO term: nuclear telomere cap complex
Species: Homo sapiens
Database: Gene Ontology annotations
Description: A complex of DNA and protein located at the end of a linear chromosome in the nucleus that protects and stabilizes a linear chromosome.
Identifier: GO:0000783
Parent terms: is a telomere cap complex; is a nuclear protein-containing complex
Child terms with annotated genes: shelterin complex (7); CST complex (3)
Aspect: cellular component
Evidence codes: IBA biological aspect of ancestor; IC inferred by curator; IDA direct assay; IEA electronic annotation; ISS sequence or structural similarity; TAS traceable author statement

Genes annotated directly (9):
- ACD (ACD shelterin complex subunit and telomerase recruitment factor): part of, IDA PMID:16880378; IEA
- POT1 (protection of telomeres 1): part of, IDA PMID:16880378; IBA; IEA
- TERF1 (telomeric repeat binding factor 1): part of, IDA PMID:16880378; IBA; IEA; ISS PMID:7502076
- TERF2 (telomeric repeat binding factor 2): part of, IDA PMID:15181449; IDA PMID:16880378
- TERF2IP (TERF2 interacting protein): part of, IDA PMID:15181449; IDA PMID:16880378
- TERT (telomerase reverse transcriptase): part of, IC PMID:15632080
- TINF2 (TERF1 interacting nuclear factor 2): part of, IDA PMID:16880378
- XRCC5 (X-ray repair cross complementing 5): part of, TAS PMID:15100233
- XRCC6 (X-ray repair cross complementing 6): part of, TAS PMID:15100233

Further genes annotated to more specific terms (4):
CTC1, STN1, TEN1, TERB1
